Organism: Mus musculus (genes given as human orthologs)
Source: Harmonizome dataset MPO Gene-Phenotype Associations
Set type: phenotype
Association: gene-phenotype associations from phenotyping studies of knockout mice
Measurement: association by various assays depending on phenotype

Genes (1):
ZEB2

Set: abnormal vagal neural crest cell morphology
any structural anomaly of the neural crest cells (NCCs) that arise from the vagal (neck) region of the neural tube (vagal neural crest), adjacent to somites 1-7 (the cranial part of the vagal level overlaps the caudal part of the cranial level, as the first few somites form adjacent to the rhombencephalon, not the spinal cord); the vagal neural crest produces the neurons and glial cells of the enteric nervous system (ENS); like NCCs from other axial levels, the vagal neural crest contributes to the neurons and glial cells of the peripheral nervous system and the melanocytes that populate the skin (Mammalian Phenotype Ontology, MP_0013010)
Link: http://www.informatics.jax.org/searches/Phat.cgi?id=MP:0013010
